GO term: nucleus (part 1 of 6)
Species: Schizosaccharomyces pombe
Database: Gene Ontology annotations
Description: A membrane-bounded organelle of eukaryotic cells in which chromosomes are housed and replicated. In most cells, the nucleus contains all of the cell's chromosomes except the organellar chromosomes, and is the site of RNA synthesis and processing. In some species, or in specialized cell types, RNA metabolism or DNA replication may be absent.
Identifier: GO:0005634
Synonyms: cell nucleus
Parent terms: is a intracellular membrane-bounded organelle
Child terms with annotated genes: nuclear envelope (175); nuclear microtubule (1); nuclear lumen (689); nuclear inclusion body (22); nucleus leading edge (8); mitotic nuclear bridge (9); nuclear protein-containing complex (739); ascospore-type prospore nucleus (2)
Aspect: cellular component
Evidence codes: EXP inferred from experiment; HDA high-throughput direct assay; IBA biological aspect of ancestor; IC inferred by curator; IDA direct assay; IEA electronic annotation; IGI genetic interaction; IMP mutant phenotype; IPI physical interaction; ISM sequence model; ISO sequence orthology; ISS sequence or structural similarity; NAS non-traceable author statement; TAS traceable author statement

Genes annotated directly (2195):
- aar2: is active in, HDA PMID:16823372 | located in, IEA
- abh1: is active in, HDA PMID:16823372; IDA PMID:22365419; IBA | located in, IEA
- abo1: is active in, HDA PMID:16823372; IBA | located in, EXP PMID:26582768; IEA
- abo2: is active in, HDA PMID:16823372; IBA | located in, IEA
- abp2: is active in, HDA PMID:16823372 | located in, IEA
- abz2: is active in, HDA PMID:16823372 | located in, IEA
- aca1: is active in, HDA PMID:16823372
- acb1: is active in, HDA PMID:16823372; IDA (existence overlaps meiotic M phase) PMID:29259000; IDA (existence overlaps meiotic interphase) PMID:29259000 | located in, IEA
- ace2: is active in, IDA PMID:16317047; IBA | located in, IEA
- acl1: is active in, HDA PMID:16823372
- acl2 (ATP-citrate synthase subunit 2): is active in, HDA PMID:16823372 | located in, IEA
- acl4: is active in, HDA PMID:16823372 | located in, ISS; IEA
- aco2: is active in, IDA PMID:25724335 | located in, IEA
- acp2: is active in, HDA PMID:16823372; IDA PMID:16866873 | located in, IEA
- acs1 (acetyl-CoA ligase): is active in, HDA PMID:16823372; IDA PMID:23091701
- ada2: is active in, HDA PMID:16823372; IBA | located in, IEA
- ade2: is active in, HDA PMID:16823372
- ade7: is active in, HDA PMID:16823372
- ade8: is active in, HDA PMID:16823372
- adk1: is active in, HDA PMID:16823372 | located in, IEA
- adl1: is active in, HDA PMID:16823372; IBA | located in, IEA
- ado1 (adenosine kinase): is active in, HDA PMID:16823372; IBA
- aes1 (phenazine biosynthesis family protein): is active in, HDA PMID:16823372
- aim29: is active in, HDA PMID:16823372
- aip1: is active in, HDA PMID:16823372
- alb1: is active in, HDA PMID:16823372
- alm1: is active in, HDA PMID:16823372
- alp1: is active in, HDA PMID:16823372
- alp11: is active in, HDA PMID:16823372; IBA
- alp13 (Clr6 histone deacetylase complex, chromodomain subunit Alp13/Eaf3): is active in, IDA PMID:12773392; HDA PMID:16823372 | located in, IEA
- alp14: is active in, IDA PMID:17476213; IDA (existence overlaps mitotic M phase) PMID:19606211; IDA (existence overlaps mitotic M phase) PMID:24790093
- alp21 (tubulin-specific chaperone cofactor E): is active in, HDA PMID:16823372
- alp31: is active in, HDA PMID:16823372
- alp4: is active in, HDA PMID:16823372
- alp41: is active in, HDA PMID:16823372
- alp5: is active in, IDA PMID:15483052; IBA | located in, IEA
- alp6: is active in, HDA PMID:16823372
- alp7: is active in, IDA PMID:17476213; IDA (existence overlaps mitotic cell cycle phase) PMID:19606211; IDA (existence overlaps mitotic M phase) PMID:19696784; IDA (existence overlaps mitotic M phase) PMID:24790093 | located in, IEA
- alr1: is active in, HDA PMID:16823372
- alx1: is active in, HDA PMID:16823372
- amk2: is active in, IDA (existence overlaps cellular response to nitrogen starvation) PMID:22375066; IDA (existence overlaps cellular response to glucose starvation) PMID:22375066; IBA
- amo1: is active in, HDA PMID:16823372 | located in, IEA
- ams2: is active in, HDA PMID:16823372 | located in, IEA
- ani1: located in, EXP PMID:10544281; EXP PMID:14981505; IEA
- ank1: is active in, HDA PMID:16823372 | located in, IEA
- apc10: is active in, HDA PMID:16823372
- apc13 (anaphase-promoting complex TPR lobe accessory factor Apc13): is active in, HDA PMID:16823372
- apc15: is active in, HDA PMID:16823372; EXP (existence overlaps mitotic M phase) PMID:24161933
- apc2: is active in, HDA PMID:16823372 | located in, IEA
- apc5: is active in, EXP (existence overlaps mitotic M phase) PMID:24161933
- aph1: is active in, HDA PMID:16823372
- apl1 (AP-2 adaptor complex subunit Apl1): is active in, HDA PMID:16823372
- apl3: is active in, HDA PMID:16823372
- apl5: is active in, HDA PMID:16823372
- apl6: is active in, HDA PMID:16823372
- apm1: is active in, HDA PMID:16823372
- apm4: is active in, HDA PMID:16823372
- apn2: is active in, IDA PMID:16857169; IBA | located in, IEA
- aps1: is active in, HDA PMID:16823372; IBA
- aps2: is active in, HDA PMID:16823372
- aps3: is active in, HDA PMID:16823372
- apt1: is active in, HDA PMID:16823372 | located in, IEA
- arb1: is active in, HDA PMID:16823372; IDA PMID:17310250 | located in, IEA
- arb2: is active in, HDA PMID:16823372; IDA PMID:17310250; IBA | located in, IEA
- arc2: is active in, HDA PMID:16823372; IBA
- arc3: is active in, HDA PMID:16823372
- arc4: is active in, HDA PMID:16823372
- arc5: is active in, HDA PMID:16823372
- arg82: is active in, HDA PMID:16823372; IBA | located in, IEA
- aro2: is active in, HDA PMID:16823372
- aro7: is active in, HDA PMID:16823372
- arp42: is active in, HDA PMID:16823372 | located in, IEA
- arp5: is active in, HDA PMID:16823372 | located in, IEA
- arp6: is active in, HDA PMID:16823372 | located in, IEA
- arp8: is active in, HDA PMID:10759889; HDA PMID:16823372 | located in, IEA
- arp9: is active in, HDA PMID:16823372; IBA | located in, IEA
- aru1: is active in, HDA PMID:16823372
- arx1: is active in, HDA PMID:16823372 | located in, IEA
- arz1: is active in, HDA PMID:16823372 | located in, IEA
- asa1: is active in, HDA PMID:16823372 | located in, IEA
- ase1 (antiparallel microtubule cross-linking factor Ase1): is active in, IC PMID:25963819
- asf1 (histone H3-H4 chaperone Asf1): is active in, HDA PMID:16823372; IDA PMID:21324894; IDA PMID:22291963; IBA | located in, IEA
- ash2: is active in, HDA PMID:16823372; IDA PMID:25252312 | located in, NAS PMID:25356590; IEA
- asi1: is active in, HDA PMID:16823372
- ask1: is active in, HDA PMID:16823372 | located in, EXP PMID:11859360; EXP PMID:20624975; IEA
- asn2: is active in, HDA PMID:16823372 | located in, IEA
- asp1: is active in, HDA PMID:16823372 | located in, IEA
- asr1: is active in, HDA PMID:16823372 | located in, IEA
- ast1: is active in, IC
- atb2: is active in, HDA PMID:16823372; IBA
- atd1 (aldehyde dehydrogenase): is active in, HDA PMID:16823372
- atd2: is active in, HDA PMID:16823372 | located in, IEA
- atd3: is active in, HDA PMID:16823372
- ate1: is active in, HDA PMID:16823372 | located in, IEA
- atf1: is active in, HDA PMID:16823372; IDA PMID:9585506; IBA | located in, IEA
- atf21: is active in, HDA PMID:16823372; IBA | located in, IEA
- atf31: is active in, HDA PMID:16823372; IBA | located in, IEA
- atg1 (autophagy serine/threonine protein kinase Atg1): is active in, HDA PMID:16823372
- atg10: is active in, HDA PMID:16823372 | located in, IEA
- atg101: is active in, HDA PMID:16823372 | located in, IEA
- atg11: is active in, HDA PMID:16823372
- atg12: is active in, HDA PMID:16823372 | located in, IEA
- atg2402 (autophagy associated protein): is active in, HDA PMID:16823372; IDA PMID:27737912
- atg3: is active in, HDA PMID:16823372 | located in, IEA
- atg4: is active in, HDA PMID:16823372 | located in, IEA
- atg5: is active in, HDA PMID:16823372 | located in, IEA
- atg7: is active in, HDA PMID:16823372 | located in, IEA
- atg8: is active in, HDA PMID:16823372
- atl1: is active in, HDA PMID:16823372
- ats1 (RCC domain-containing protein Ats1): is active in, HDA PMID:16823372 | located in, IEA
- atx1: is active in, HDA PMID:16823372 | located in, IEA
- ayr2: is active in, HDA PMID:16823372 | located in, IEA
- bag101: is active in, IDA PMID:24497846; IBA | located in, IEA
- bcd1: is active in, HDA PMID:16823372; IBA | located in, ISS; IEA
- bch1: is active in, HDA PMID:16823372 | located in, IEA
- bcp1: is active in, HDA PMID:16823372 | located in, IEA
- bdc1: is active in, HDA PMID:16823372 | located in, IEA
- bdf1: is active in, HDA PMID:16823372; IBA | located in, EXP PMID:39485795; EXP PMID:39485800; IEA
- bdf2: is active in, HDA PMID:16823372; IBA | located in, IEA
- bdp1: is active in, HDA PMID:16823372 | located in, IEA
- bet3: is active in, HDA PMID:16823372
- bet4: is active in, HDA PMID:16823372
- bet5: is active in, HDA PMID:16823372
- bfr2: is active in, HDA PMID:16823372 | located in, IEA
- bhd1: is active in, HDA PMID:16823372; IBA | located in, IEA
- bir1: is active in, IDA PMID:10468581; IDA (existence overlaps mitotic interphase) PMID:11554922; IDA PMID:11861551; HDA PMID:16823372; 1 more | located in, IEA
- bis1: is active in, IDA PMID:11751918; HDA PMID:16823372 | located in, IEA
- bit2: is active in, HDA PMID:16823372
- bit61: is active in, HDA PMID:16823372 | located in, IEA
- bms1: is active in, HDA PMID:16823372 | located in, IEA
- bmt2: is active in, HDA PMID:16823372
- bmt5: is active in, HDA PMID:16823372
- bpb1: is active in, HDA PMID:16823372; IDA (existence overlaps meiotic prophase II) PMID:20970342; IDA (existence overlaps meiotic metaphase II) PMID:20970342; IDA (existence overlaps meiotic telophase II) PMID:20970342; 2 more | located in, IEA
- bqt1: is active in, HDA PMID:16823372
- bqt4: is active in, HDA PMID:16823372 | located in, EXP PMID:10759889; IEA
- brc1: is active in, HDA PMID:16823372; IDA PMID:20094029; EXP (existence overlaps mitotic S phase) PMID:20661445; IBA | located in, EXP PMID:23628481; IEA
- brf1: is active in, HDA PMID:16823372; IBA | located in, IEA
- brl1: is active in, HDA PMID:16823372; IBA | located in, IEA
- brl2: is active in, HDA PMID:16823372; IBA | located in, IEA
- brr2: is active in, HDA PMID:16823372 | located in, IEA
- brx1 (ribosome biogenesis protein brx1): is active in, HDA PMID:16823372
- btb2: is active in, HDA PMID:16823372 | located in, IEA
- btb3: is active in, ISS PMID:18429817
- bub1 (protein kinase Bub1): is active in, IDA PMID:15525673; IBA | located in, EXP PMID:15509783; EXP PMID:22521786; EXP PMID:22660415; EXP PMID:9864354; 1 more
- bub3: located in, EXP PMID:15509783; EXP PMID:22521786; EXP PMID:22660415; IEA
- bud20: is active in, HDA PMID:16823372 | located in, IEA
- bud23: is active in, HDA PMID:16823372 | located in, IEA
- bud32: is active in, HDA PMID:16823372; IBA | located in, ISS; IEA
- bun62: is active in, HDA PMID:16823372; HDA PMID:20838651; IBA | located in, IEA
- bur6: is active in, IDA PMID:15388803; IBA | located in, IEA
- but1: is active in, IDA PMID:14623327; HDA PMID:16823372 | located in, IEA
- bye1 (transcription elongation regulator): is active in, HDA PMID:16823372; IBA | located in, IEA
- byr1: is active in, HDA PMID:16823372
- cab4: is active in, HDA PMID:16823372
- car1: is active in, HDA PMID:16823372
- cbc1: is active in, HDA PMID:16823372; IBA | located in, IEA
- cbc2: is active in, HDA PMID:16823372; IBA | located in, IEA
- cbc3: is active in, HDA PMID:16823372
- cbf11: is active in, HDA PMID:16823372; IDA PMID:19101542; IBA | located in, IEA
- cbf12: is active in, IDA PMID:19101542; IDA PMID:23236291; IBA | located in, IEA
- cbh1 (CENP-B protein 1): is active in, HDA PMID:16823372; IBA | located in, IEA
- cbp1: is active in, HDA PMID:16823372; IBA | located in, IEA
- cbs2: is active in, HDA PMID:16823372; IDA (existence overlaps cellular response to nitrogen starvation) PMID:22375066; IDA (existence overlaps cellular response to glucose starvation) PMID:22375066; IBA | located in, IEA
- ccq1: is active in, HDA PMID:16823372
- ccs1: is active in, HDA PMID:16823372
- cda1: is active in, HDA PMID:16823372
- cdb4: is active in, HDA PMID:16823372; IDA PMID:7985416 | located in, IEA
- cdc1: is active in, HDA PMID:16823372 | located in, IEA
- cdc10: is active in, EXP PMID:8223442 | located in, IEA
- cdc13: is active in, EXP (existence overlaps mitotic prophase) PMID:11683390; EXP (existence overlaps mitotic metaphase) PMID:11683390; EXP (existence overlaps mitotic anaphase) PMID:11683390; EXP (existence overlaps mitotic interphase) PMID:11683390; 11 more | located in, IEA
- cdc16: is active in, HDA PMID:16823372
- cdc17 (ATP-dependent DNA replication ligase Cdc17): is active in, IDA PMID:14752051; HDA PMID:16823372; IBA | located in, IEA
- cdc18: is active in, IDA (existence overlaps meiotic S phase) PMID:15278909; IBA
- cdc2: is active in, IDA (existence overlaps mitotic M phase) PMID:11084332; EXP (existence overlaps mitotic S phase) PMID:11683390; EXP (existence overlaps mitotic G2 phase) PMID:11683390; EXP (existence overlaps mitotic prophase) PMID:11683390; 10 more | located in, IEA
- cdc24: is active in, HDA PMID:16823372 | located in, IEA
- cdc25: is active in, IDA (existence overlaps mitotic prophase) PMID:1500423; IDA (existence overlaps mitotic interphase) PMID:1500423; IDA PMID:15629716; IDA PMID:18272791; 1 more | located in, IEA
- cdc27: is active in, HDA PMID:16823372 | located in, IEA
- cdc31: is active in, HDA PMID:16823372 | located in, EXP PMID:12857865; IEA
- cdc37: is active in, IDA PMID:12861001; HDA PMID:16823372 | located in, IEA
- cdc4: is active in, HDA PMID:16823372
- cdc45: is active in, HDA PMID:16823372; IDA PMID:9619628 | located in, IEA
- cdc48: is active in, HDA PMID:16823372; IDA PMID:25963819; IBA | located in, IEA
- cdc5: is active in, IDA PMID:10409726; HDA PMID:16823372; IDA (existence overlaps meiotic prophase II) PMID:20970342; IDA (existence overlaps meiotic metaphase II) PMID:20970342; 2 more | located in, IEA
- cdc6: is active in, IDA PMID:1291234; HDA PMID:16823372 | located in, IEA
- cdc73: is active in, HDA PMID:16823372 | located in, IEA
- cdd1 (cytidine deaminase Ccd1): is active in, HDA PMID:16823372
- cdh1: is active in, HDA PMID:16823372
- cdk11 (Cdk11-cyclinL compex kinase subunit Cdk11): is active in, HDA PMID:16823372; IDA PMID:23122962; IBA | located in, IEA
- cdk9: is active in, IDA PMID:15821139; HDA PMID:16823372; IBA | located in, IEA
- cdm1: is active in, HDA PMID:16823372 | located in, IEA
- cdr1: is active in, HDA PMID:16823372; IBA
- cdr2: is active in, HDA PMID:16823372
- cds1: is active in, HDA PMID:16823372; IDA PMID:24478943; IBA | located in, IEA
- cdt1: is active in, IDA (existence overlaps mitotic G1 phase) PMID:10766248; IBA | located in, EXP PMID:11606752; EXP PMID:16899242; IEA
- cdt2: is active in, IDA PMID:12871901; IDA (existence overlaps mitotic S phase) PMID:16252005; IBA | located in, IEA
- ceg1: is active in, HDA PMID:16823372 | located in, IEA
- ceo5: is active in, HDA PMID:16823372
- cfh1: is active in, HDA PMID:16823372
- cfh2: is active in, HDA PMID:16823372
- cft1 (mRNA processing protein Cft1): is active in, HDA PMID:16823372; IBA | located in, NAS PMID:33711009; IEA
- cft2 (mRNA processing protein Cft2): is active in, HDA PMID:16823372 | located in, NAS PMID:33711009; IEA
- cgi121: is active in, HDA PMID:16823372; IBA | located in, IEA
- cgr1: is active in, HDA PMID:16823372
- cgs1: is active in, HDA PMID:16823372; IDA PMID:18621924; IBA
- cgs2: is active in, HDA PMID:16823372
- cha4: is active in, HDA PMID:16823372 | located in, IEA
- chk1: is active in, IDA PMID:11553781; HDA PMID:16823372; IBA | located in, IEA
- chl1: is active in, HDA PMID:16823372; IBA | located in, IEA
- chp1: is active in, HDA PMID:16823372; IDA PMID:9722643 | located in, EXP PMID:15607976; IEA
- chp2: is active in, HDA PMID:16823372 | located in, IEA
- chr4: is active in, HDA PMID:16823372
- chz1: is active in, HDA PMID:16823372 | located in, IEA
- cia2: is active in, HDA PMID:16823372
- cid11: is active in, HDA PMID:16823372 | located in, IEA
- cid12: is active in, IDA PMID:15607976; HDA PMID:16823372; IBA | located in, NAS PMID:15607976; IEA
- cid13: located in, EXP PMID:16823372; IEA
- cid14: is active in, IDA PMID:16478992; HDA PMID:16823372
- cig2: is active in, HDA PMID:16823372; IBA | located in, IEA
- cka1 (serine/threonine protein kinase Cka1): is active in, HDA PMID:16823372; IBA
- ckb1: is active in, HDA PMID:16823372
- ckb2: is active in, HDA PMID:16823372
- ckk2: is active in, HDA PMID:16823372 | located in, IEA
- clg1: is active in, HDA PMID:16823372; IBA | located in, IEA
- clp1: is active in, HDA PMID:16823372
- clr1: is active in, HDA PMID:16823372 | located in, IEA
- clr2: located in, EXP PMID:17289569; IEA
- clr3: is active in, HDA PMID:16823372 | located in, EXP PMID:17289569; IEA
- clr4 (histone lysine H3-K9 methyltransferase (Suv39) Clr4): is active in, HDA PMID:16823372 | located in, EXP PMID:18345014; IEA
- clr5: is active in, IDA PMID:21253571
- clr6: is active in, IDA PMID:12773392 | located in, IEA
- cmk1: is active in, HDA PMID:16823372; EXP PMID:25081204; IBA | located in, IEA
- cmt1: is active in, HDA PMID:16823372 | located in, IEA
- cnb1: is active in, HDA PMID:16823372
- cnd1: is active in, IDA (existence overlaps mitotic cell cycle phase) PMID:10485849; IDA (existence overlaps mitotic M phase) PMID:18362178 | located in, IEA
- cnd2: is active in, IDA (existence overlaps mitotic cell cycle phase) PMID:10485849 | located in, IEA
- cnd3: is active in, IDA (existence overlaps mitotic cell cycle phase) PMID:10485849; HDA PMID:16823372; IBA | located in, IEA
- cnl2: is active in, HDA PMID:16823372 | located in, IEA
- cnp1: is active in, HDA PMID:16823372; IBA | located in, EXP PMID:10864871; IEA
- cnp20: is active in, HDA PMID:10759889 | located in, IEA
- cnp3: is active in, HDA PMID:16823372
- cns1: is active in, HDA PMID:16823372; IBA | located in, IEA
- cog1: is active in, HDA PMID:16823372 | located in, IEA
- cog2: is active in, HDA PMID:16823372 | located in, IEA
- cog4: is active in, HDA PMID:16823372
- cog6: is active in, HDA PMID:16823372 | located in, IEA
- cph1: is active in, HDA PMID:16823372
- cph2: is active in, HDA PMID:16823372
- cpp1: is active in, HDA PMID:16823372
- crb2: is active in, HDA PMID:16823372; IDA PMID:24074952 | located in, EXP PMID:9407031; IEA
- crb3: is active in, HDA PMID:16823372 | located in, IEA
- crm1 (karyopherin/importin beta family nuclear export signal receptor Crm1): is active in, HDA PMID:16823372; IDA PMID:2647765; IBA | located in, IEA
- crp79: is active in, IDA PMID:12181330; IBA | located in, IEA
- crs1: is active in, HDA PMID:16823372; IBA | located in, IEA
- crt10: is active in, HDA PMID:16823372 | located in, IEA
- csc4 (protein Csc4): is active in, HDA PMID:16823372 | located in, IEA
- csi1: is active in, HDA PMID:16823372 | located in, IEA
- csk1: is active in, HDA PMID:16823372; IBA
- csl4: is active in, HDA PMID:16823372
- csm1: is active in, HDA PMID:16823372; IDA (existence overlaps meiotic cell cycle phase; existence overlaps mitotic cell cycle phase) PMID:17627824
- csn1: is active in, HDA PMID:16823372 | located in, IEA
- csn2 (COP9/signalosome complex subunit Csn2): is active in, HDA PMID:16823372 | located in, IEA
- csn3: is active in, HDA PMID:16823372 | located in, IEA
- csn4: is active in, HDA PMID:16823372 | located in, IEA
- csn5: is active in, HDA PMID:16823372 | located in, IEA
- csn71: is active in, HDA PMID:16823372
- csr103: is active in, HDA PMID:16823372
- ctf1: is active in, HDA PMID:16823372; IDA PMID:28567704 | located in, NAS PMID:33711009; IEA
- ctf18 (Ctf18 RFC-like complex subunit Ctf18): is active in, HDA PMID:16823372; IBA | located in, NAS PMID:20505337; IEA
- ctf8: located in, NAS PMID:20505337; IEA
- cti1: is active in, IDA PMID:15148393; HDA PMID:16823372 | located in, IEA
- cti6: is active in, HDA PMID:10759889; HDA PMID:16823372 | located in, IEA
- ctp1: is active in, IDA PMID:19804755 | located in, IEA
- ctr1: is active in, HDA PMID:16823372; IBA | located in, IEA
- ctu2 (cytosolic thiouridylase subunit Ctu2): is active in, HDA PMID:16823372 | located in, IEA
- cue2: is active in, HDA PMID:16823372
- cuf1: is active in, IDA PMID:10593913; IDA (existence overlaps cellular response to copper ion starvation) PMID:16467469; HDA PMID:16823372; IDA PMID:17384198; 1 more | located in, IEA
- cuf2: is active in, HDA PMID:16823372 | located in, IEA
- cul4: is active in, HDA PMID:10759889; HDA PMID:16823372; IBA | located in, EXP PMID:18345014; IEA
- cum1: is active in, HDA PMID:16823372
- cut1: is active in, IDA (existence overlaps mitotic metaphase; existence overlaps mitotic anaphase) PMID:9635190; IBA | located in, IEA
- cut12: is active in, HDA PMID:16823372
- cut14: is active in, IDA (existence overlaps mitotic cell cycle phase) PMID:10485849; IDA PMID:18362178 | located in, IEA
- cut15: is active in, IDA PMID:15937127; IBA | located in, IEA
- cut2: is active in, HDA PMID:16823372; IDA (existence overlaps mitotic S phase) PMID:8632802; IDA (existence overlaps mitotic G2 phase) PMID:8632802; IDA (existence overlaps mitotic metaphase) PMID:8632802 | located in, EXP PMID:8978688; IEA
- cut20: is active in, HDA PMID:16823372
- cut23: is active in, HDA PMID:16823372
- cut3: is active in, IDA (existence overlaps mitotic cell cycle phase) PMID:10485849; HDA PMID:16823372; IDA (existence overlaps mitotic M phase) PMID:18362178; IDA PMID:7957061 | located in, IEA
- cut4 (anaphase-promoting complex platform subcomplex scaffold subunit Apc1): is active in, HDA PMID:16823372
- cut7: is active in, HDA PMID:16823372; IBA
- cut8: is active in, HDA PMID:16823372 | located in, IEA
- cwf10: is active in, HDA PMID:16823372 | located in, IEA
- cwf12: is active in, HDA PMID:16823372 | located in, ISS; IEA
- cwf15: is active in, HDA PMID:16823372 | located in, IEA
- cwf16: is active in, HDA PMID:16823372 | located in, IEA
- cwf18: is active in, HDA PMID:16823372 | located in, IEA
- cwf2: is active in, HDA PMID:16823372 | located in, IEA
- cwf20: is active in, HDA PMID:16823372 | located in, IEA
- cwf21: is active in, HDA PMID:16823372 | located in, IEA
- cwf23: is active in, HDA PMID:16823372 | located in, IEA
- cwf24: is active in, HDA PMID:16823372 | located in, IEA
- cwf26: is active in, HDA PMID:16823372 | located in, IEA
- cwf28: is active in, HDA PMID:16823372 | located in, IEA
- cwf29: is active in, HDA PMID:16823372 | located in, IEA
- cwf3: is active in, HDA PMID:16823372 | located in, IEA
- cwf4: is active in, HDA PMID:16823372 | located in, IEA
- cwf5: is active in, HDA PMID:16823372 | located in, IEA
- cwf7: is active in, HDA PMID:16823372 | located in, IEA
- cwg2: is active in, HDA PMID:16823372
- cwp1: is active in, HDA PMID:16823372
- cyp1: is active in, HDA PMID:16823372 | located in, IEA
- cyp3: is active in, IDA PMID:12651004; HDA PMID:16823372
- cyp8: is active in, HDA PMID:16823372 | located in, IEA
- cyp9 (cyclophilin family peptidyl-prolyl cis-trans isomerase Cyp9): is active in, HDA PMID:16823372 | located in, IEA
- dad1 (DASH complex subunit Dad1): is active in, HDA PMID:16823372 | located in, EXP PMID:16079914; EXP PMID:16079915; IEA
- dad2: is active in, HDA PMID:16823372 | located in, EXP PMID:16079914; EXP PMID:17352737; EXP PMID:20624975; IEA
- dad5: is active in, HDA PMID:16823372 | located in, IEA
- dal1: is active in, HDA PMID:16823372
- dal2: is active in, HDA PMID:16823372
- dam1: is active in, HDA PMID:16823372 | located in, EXP PMID:16079914; EXP PMID:16079915; EXP PMID:18256284; EXP PMID:20624975; 1 more
- dbl1: is active in, HDA PMID:16823372
- dbl2: is active in, HDA PMID:16823372; IBA
- dbl3: located in, EXP PMID:23628481; IEA
- dbl4: is active in, HDA PMID:16823372 | located in, IEA
- dbl5: is active in, HDA PMID:16823372 | located in, IEA
- dbl6 (protein Dbl6): is active in, HDA PMID:16823372 | located in, IEA
- dbl7: is active in, HDA PMID:16823372 | located in, IEA
- dbl8: is active in, HDA PMID:16823372 | located in, IEA
- dbp10: is active in, HDA PMID:16823372 | located in, IEA
- dbp2: is active in, HDA PMID:16823372; IBA | located in, IEA
- dbp6: is active in, HDA PMID:16823372; IBA
- dbp7: is active in, HDA PMID:16823372; IBA
- dbp8: is active in, HDA PMID:16823372; IBA
- dbr1: is active in, HDA PMID:16823372; IBA | located in, IEA
- dcc1: is active in, HDA PMID:16823372 | located in, NAS PMID:20505337; IEA
- dcd1: is active in, HDA PMID:16823372 | located in, IEA
- dcn1 (neddylation protein Dcn1): is active in, HDA PMID:16823372; IDA PMID:28455357; IBA
- dcp1: is active in, HDA PMID:16823372 | located in, IEA
- dcp2: is active in, HDA PMID:16823372
- dcr1: is active in, IDA PMID:22895252; IDA PMID:25543137; IBA | located in, EXP PMID:21847092; IEA
- ddb1: is active in, IDA PMID:12181326; HDA PMID:16823372; IBA | located in, IEA
- ddr48: is active in, HDA PMID:16823372
- ddx27: is active in, HDA PMID:16823372
- dea2: is active in, HDA PMID:16823372 | located in, IEA
- deb1: is active in, HDA PMID:16823372 | located in, IEA
- deg1: is active in, HDA PMID:16823372; IBA | located in, IEA
- dep1: is active in, HDA PMID:16823372 | located in, IEA
- dfp1: is active in, IDA PMID:10409743; HDA PMID:16823372 | located in, IDA PMID:10409743; IEA
- dgc1: is active in, HDA PMID:16823372
- dhd1 (dihydrodiol dehydrogenase): is active in, HDA PMID:16823372 | located in, IEA
- dhm1: is active in, HDA PMID:16823372 | located in, IEA
- dhm2: is active in, HDA PMID:16823372 | located in, IEA
- dhp1: is active in, HDA PMID:16823372; IDA PMID:22912768; IBA | located in, IEA
- dhx37: is active in, HDA PMID:16823372
- din1: is active in, HDA PMID:16823372; IBA | located in, ISS; IEA
- dip2 (U3 snoRNA associated protein Dip2): is active in, HDA PMID:16823372
- dis1: is active in, HDA PMID:16823372
- dis2: is active in, HDA PMID:16823372; IDA PMID:17895368; IDA PMID:2544298; IBA | located in, NAS PMID:33711009; IEA
- dis3: is active in, HDA PMID:16823372; IDA PMID:1944266 | located in, IEA
- dlc1: is active in, HDA PMID:16823372
- dlc2: is active in, HDA PMID:16823372
- dmc1: is active in, HDA PMID:16823372 | located in, IEA
- dna2: is active in, HDA PMID:16823372 | located in, IEA
- dom34: is active in, HDA PMID:16823372
- dot2: is active in, HDA PMID:16823372 | located in, IEA
- dpb2: is active in, HDA PMID:16823372 | located in, IEA
- dpb4: is active in, IDA PMID:15388803; HDA PMID:16823372 | located in, IEA
- dpe2: is active in, HDA PMID:16823372
- dph1: is active in, HDA PMID:16823372
- dph3 (diphthamide biosynthesis protein Dph3): is active in, HDA PMID:16823372 | located in, IEA
- dph4: is active in, HDA PMID:16823372 | located in, ISS; IEA
- dph5: is active in, HDA PMID:16823372
- dph6: is active in, HDA PMID:16823372 | located in, IEA
- dph7: is active in, HDA PMID:16823372 | located in, IEA
- drc1: is active in, IDA PMID:11937031 | located in, IEA
- dre2: is active in, HDA PMID:16823372
- dre4: is active in, HDA PMID:16823372 | located in, IEA
- dri1: is active in, IDA PMID:33693625
- drp1: is active in, HDA PMID:16823372; IDA PMID:25269894
- dsh1: is active in, HDA PMID:16823372; IDA PMID:22895252
- dsk1: is active in, HDA PMID:16823372; IDA PMID:22683458; IDA (existence overlaps DNA damage response) PMID:39789818; IDA (existence overlaps mitotic M phase) PMID:8485317; 1 more | located in, IEA
- dsk2: is active in, HDA PMID:16823372
- dss1: is active in, IDA PMID:15990877; HDA PMID:16823372; IDA PMID:30355493 | located in, IEA
- dtd1: is active in, HDA PMID:16823372
- duc2: is active in, HDA PMID:16823372 | located in, IEA
- duf89: is active in, HDA PMID:16823372
- duf8901: is active in, HDA PMID:16823372 | located in, IEA
- dug1: is active in, HDA PMID:16823372
- dus2: is active in, HDA PMID:16823372 | located in, IEA
- dus3: is active in, HDA PMID:16823372 | located in, IEA
- dut1: is active in, HDA PMID:16823372
